PMC11049885__F2
Homo sapiens, Harmonizome dataset PFOCR Pathway Figure Associations 2024

Network comprised of the IRs affecting ecdysone synthesis (Pathway Figure Optical Character Recognition, )

Study: PMC11049885
Link: https://pfocr.wikipathways.org/figures/PMC11049885__F2.html
Set type: pathway
Association: protein-pathway associations extracted from figures in published literature
Measurement: association by literature curation

Genes (53):
HBB, SHANK3, PIGN, CDK4, AKR1B1, GFRA2, ONECUT1, ALDH3B1, MYOC, SOAT1, SEC24B, HBG1, ENO3, MAOB, DHCR24, MED18, MED20, ZFC3H1, CSNK1D, BST2, RPN1, EBP, NAB2, SC5D, SSNA1,
PPP2R1B, FAM114A1, TP63, HBG2, TH, NINL, ATP6V1H, HAUS1, ALDH3A2, CEP78, PIGK, DAO, HTT, UBA3, MRPL44, MRPL32, PPP1CC, MAPK7, UPF2, ITM2C, CLIP1, PIK3R1, SREBF2, VKORC1, DPAGT1,
ALG14, FDX2, CYP51A1
